Transcription factor: ARID4B (AT-rich interaction domain 4B) (part 1 of 3)
Species: Homo sapiens
Database: TFLink, small- and large-scale evidence

Targets (10171):
A1CF A2M AAAS AADAT AAGAB AAK1 AAMDC AAMP AANAT AAR2 AARS1 AARS2 AARSD1 AASDH AASS AATF ABAT ABCA1 ABCA2 ABCA3 ABCA4 ABCA5 ABCA7 ABCB10 ABCB6
ABCB7 ABCB8 ABCB9 ABCC10 ABCC12 ABCC2 ABCC3 ABCC4 ABCC5 ABCC6 ABCD1 ABCD3 ABCD4 ABCE1 ABCF2 ABCF3 ABCG2 ABHD1 ABHD10 ABHD11 ABHD12 ABHD13 ABHD14A ABHD14A-ACY1 ABHD14B
ABHD16A ABHD17A ABHD17B ABHD17C ABHD2 ABHD3 ABHD4 ABHD5 ABHD6 ABHD8 ABI1 ABI2 ABI3 ABITRAM ABL1 ABL2 ABLIM1 ABLIM2 ABLIM3 ABR ABRAXAS1 ABRAXAS2 ABT1 ABTB1 ABTB2
ABTB3 ACAA1 ACACA ACACB ACAD10 ACAD8 ACAD9 ACADL ACADM ACADS ACADSB ACADVL ACAP1 ACAP2 ACAP3 ACAT1 ACBD3 ACBD4 ACBD5 ACBD6 ACBD7 ACCS ACD ACE ACER2
ACER3 ACIN1 ACKR2 ACLY ACO1 ACO2 ACOT1 ACOT13 ACOT2 ACOT6 ACOT7 ACOT8 ACOT9 ACOX1 ACOX2 ACOX3 ACP1 ACP2 ACP3 ACP6 ACSF3 ACSL1 ACSL3 ACSL4 ACSL5
ACSL6 ACSM1 ACSM2A ACSM2B ACSM3 ACSM5 ACSS2 ACSS3 ACTB ACTG1 ACTL6A ACTL6B ACTMAP ACTN1 ACTN2 ACTN3 ACTN4 ACTR1A ACTR1B ACTR2 ACTR3 ACTR3B ACTR3C ACTR5 ACTR6
ACTR8 ACVR1 ACVR2B ACY1 ACY3 ACYP1 ACYP2 ADA ADAM10 ADAM11 ADAM15 ADAM17 ADAM22 ADAM28 ADAM29 ADAM9 ADAMTS13 ADAMTS17 ADAMTS6 ADAMTS7 ADAMTSL5 ADAP1 ADAP2 ADAR ADAT1
ADAT2 ADAT3 ADCK5 ADCY1 ADCY10 ADCY6 ADCY7 ADCY9 ADD1 ADD3 ADGB ADGRA3 ADGRB2 ADGRB3 ADGRE3 ADGRF3 ADGRG1 ADGRG3 ADGRG6 ADGRL1 ADH4 ADH5 ADH6 ADHFE1 ADI1
ADIPOR2 ADISSP ADK ADM ADNP ADO ADORA2A ADORA3 ADPGK ADPRHL1 ADPRM ADPRS ADRA1A ADRA1B ADRA1D ADRA2C ADRM1 ADSL ADSS1 AEBP2 AEN AFAP1 AFAP1L1 AFF1 AFG1L
AFG2A AFG2B AFG3L2 AFMID AFP AFTPH AGAP1 AGAP3 AGBL2 AGBL5 AGFG1 AGFG2 AGGF1 AGK AGL AGMAT AGO1 AGO2 AGO3 AGO4 AGPAT3 AGPAT5 AGPS AGRN AGT
AGTRAP AGXT AHCTF1 AHCY AHCYL1 AHCYL2 AHDC1 AHI1 AHR AHRR AHSA1 AHSA2P AHSG AIDA AIF1 AIF1L AIFM2 AIG1 AIMP2 AIP AIPL1 AIRIM AJAP1 AJM1 AJUBA
AK1 AK2 AK3 AK4 AK6 AK9 AKAIN1 AKAP1 AKAP10 AKAP11 AKAP13 AKAP17A AKAP19 AKAP3 AKAP7 AKAP8L AKAP9 AKIRIN1 AKIRIN2 AKR1A1 AKR1B1 AKR1C1 AKR1C3 AKR1D1 AKR7A2
AKT1 AKT1S1 AKT2 AKTIP ALAD ALAS1 ALCAM ALDH18A1 ALDH1A2 ALDH1B1 ALDH1L1 ALDH2 ALDH3A2 ALDH3B1 ALDH4A1 ALDH5A1 ALDH6A1 ALDH7A1 ALDOA ALDOC ALG1 ALG10 ALG10B ALG11 ALG12
ALG13 ALG14 ALG1L1P ALG2 ALG3 ALG5 ALG8 ALKBH1 ALKBH2 ALKBH3 ALKBH4 ALKBH5 ALKBH6 ALKBH7 ALKBH8 ALMS1 ALOX12B ALOXE3 ALPL ALS2 ALYREF AMACR AMBP AMBRA1 AMD1
AMDHD1 AMDHD2 AMER3 AMFR AMIGO1 AMMECR1 AMMECR1L AMN AMN1 AMOTL2 AMPD2 AMPD3 AMZ1 AMZ2 ANAPC1 ANAPC10 ANAPC11 ANAPC15 ANAPC16 ANAPC2 ANAPC4 ANAPC5 ANAPC7 ANG ANGEL1
ANGEL2 ANGPTL8 ANKAR ANKEF1 ANKFY1 ANKH ANKHD1 ANKHD1-EIF4EBP3 ANKIB1 ANKLE2 ANKMY1 ANKMY2 ANKRA2 ANKRD1 ANKRD10 ANKRD11 ANKRD12 ANKRD13A ANKRD13D ANKRD16 ANKRD17 ANKRD18A ANKRD2 ANKRD20A3P ANKRD20A4P
ANKRD23 ANKRD24 ANKRD28 ANKRD31 ANKRD34A ANKRD35 ANKRD36 ANKRD36B ANKRD36C ANKRD37 ANKRD39 ANKRD40 ANKRD42 ANKRD44 ANKRD49 ANKRD50 ANKRD52 ANKRD53 ANKRD54 ANKRD6 ANKRD62 ANKRD65 ANKS1A ANKS3 ANKS4B
ANKUB1 ANKZF1 ANLN ANO10 ANO3 ANO6 ANO7 ANO8 ANO9 ANP32A ANP32B ANP32E ANPEP ANTKMT ANTXR2 ANXA11 ANXA2 ANXA2R ANXA4 ANXA5 ANXA6 ANXA9 AOPEP AP1AR AP1B1
AP1G1 AP1G2 AP1M1 AP1M2 AP1S1 AP1S3 AP2A2 AP2B1 AP2M1 AP2S1 AP3B1 AP3B2 AP3D1 AP3M1 AP3M2 AP3S1 AP3S2 AP4B1 AP4E1 AP4M1 AP4S1 AP5B1 AP5M1 AP5S1 AP5Z1
APAF1 APBA1 APBA3 APBB1 APBB2 APBB3 APC APC2 APEH APEX1 APEX2 APH1A API5 APLF APLP1 APLP2 APMAP APOA1 APOA2 APOA5 APOB APOBEC3B APOBEC3C APOBEC3D APOBEC3F
APOBEC3G APOC2 APOC3 APOC4 APOF APOH APOL1 APOL2 APOL6 APOO APOOL APP APPBP2 APPL2 APRT APTX AQP10 AQP6 AQP7 AQR ARAF ARAP1 ARB2A ARC AREL1
ARF3 ARF4 ARF5 ARF6 ARFGAP1 ARFGEF2 ARFIP1 ARFIP2 ARFRP1 ARG2 ARGLU1 ARHGAP1 ARHGAP11A ARHGAP11B ARHGAP12 ARHGAP17 ARHGAP18 ARHGAP21 ARHGAP22 ARHGAP23 ARHGAP24 ARHGAP25 ARHGAP26 ARHGAP27 ARHGAP29
ARHGAP33 ARHGAP4 ARHGAP40 ARHGAP42 ARHGAP44 ARHGAP45 ARHGDIA ARHGEF1 ARHGEF10L ARHGEF12 ARHGEF16 ARHGEF17 ARHGEF18 ARHGEF19 ARHGEF2 ARHGEF25 ARHGEF28 ARHGEF3 ARHGEF39 ARHGEF7 ARID1A ARID1B ARID2 ARID3A ARID3B
ARID4A ARID4B ARID5A ARID5B ARIH1 ARIH2 ARIH2OS ARK2N ARL1 ARL14EP ARL16 ARL17A ARL2 ARL2-SNX15 ARL2BP ARL3 ARL4A ARL5A ARL5B ARL6 ARL6IP1 ARL6IP5 ARL6IP6 ARL8A ARL8B
ARMC1 ARMC10 ARMC12 ARMC3 ARMC5 ARMC6 ARMC7 ARMC9 ARMCX3 ARMCX5 ARMH3 ARMH4 ARNT ARPC1A ARPC1B ARPC2 ARPC3 ARPC5L ARPIN ARPIN-AP3S2 ARPP19 ARRB1 ARRB2 ARRDC1 ARRDC2
ARRDC3 ARRDC4 ARSA ARSB ARSG ARSH ARSK ARSL ART4 ARV1 ARX AS3MT ASAH1 ASAH2B ASAP1 ASAP2 ASAP3 ASB1 ASB3 ASB6 ASB7 ASB8 ASCC1 ASCC2 ASCC3
ASDURF ASF1A ASF1B ASGR1 ASGR2 ASH1L ASH2L ASIC1 ASIC3 ASL ASMTL ASNS ASNSD1 ASPH ASPM ASPNAT ASPSCR1 ASS1 ASTE1 ASTL ASTN2 ASXL2 ATAD1 ATAD2 ATAD2B
ATAD3A ATAD3B ATAD3C ATAD5 ATAT1 ATE1 ATF1 ATF2 ATF3 ATF5 ATF6 ATF6B ATF7 ATF7-NPFF ATF7IP2 ATG10 ATG101 ATG12 ATG13 ATG14 ATG16L1 ATG16L2 ATG3 ATG4A ATG4B
ATG4C ATG5 ATG7 ATG9A ATIC ATL1 ATL2 ATM ATMIN ATN1 ATOH8 ATOSA ATOSB ATOX1 ATP11A ATP11B ATP13A1 ATP13A2 ATP13A3 ATP13A4 ATP1A1 ATP1B1 ATP1B3 ATP23 ATP2A2
ATP2B1 ATP2B4 ATP2C1 ATP5F1A ATP5F1B ATP5F1C ATP5F1D ATP5F1E ATP5IF1 ATP5MC1 ATP5MC3 ATP5ME ATP5MF ATP5MF-PTCD1 ATP5MG ATP5MJ ATP5MK ATP5PB ATP5PF ATP5PO ATP6AP2 ATP6V0A1 ATP6V0A2 ATP6V0B ATP6V0C
ATP6V0D1 ATP6V0E1 ATP6V0E2 ATP6V1A ATP6V1B2 ATP6V1C1 ATP6V1D ATP6V1E1 ATP6V1E2 ATP6V1F ATP6V1G1 ATP6V1G2 ATP6V1G2-DDX39B ATP6V1H ATP7A ATP7B ATP8A1 ATP8B2 ATP8B3 ATP9B ATPAF1 ATPSCKMT ATRAID ATRIP ATRN
ATRX ATXN1 ATXN10 ATXN1L ATXN2 ATXN2L ATXN3 ATXN7 ATXN7L1 ATXN7L2 AUH AUNIP AUP1 AURKA AURKAIP1 AURKB AUTS2 AVIL AVL9 AVPI1 AVPR1B AXDND1 AXIN1 AXIN2 AZGP1
AZI2 AZIN1 AZIN2 B2M B3GALNT2 B3GALT6 B3GAT3 B3GLCT B3GNT3 B3GNT8 B4GALNT1 B4GALT1 B4GALT2 B4GALT3 B4GALT4 B4GALT5 B4GALT7 B4GAT1 B9D1 BABAM1 BABAM2 BACE1 BACH1 BACH2 BAD
BAG1 BAG3 BAG5 BAHCC1 BAHD1 BAIAP2 BAIAP2L1 BAIAP3 BAK1 BAMBI BANF1 BANP BAP1 BAP18 BARD1 BARHL1 BATF2 BATF3 BAX BAZ1B BAZ2A BAZ2B BBC3 BBIP1 BBLN
BBOF1 BBOX1 BBS1 BBS10 BBS12 BBS2 BBS4 BBS5 BBS7 BBX BCAM BCAP29 BCAP31 BCAR1 BCAR3 BCAS1 BCAS2 BCAS3 BCAT1 BCAT2 BCCIP BCDIN3D BCKDHA BCKDHB BCKDK
BCL10 BCL2L1 BCL2L11 BCL2L12 BCL2L13 BCL2L2 BCL3 BCL6 BCL6B BCL7A BCL7B BCL7C BCL9 BCL9L BCLAF1 BCO2 BCOR BCORL1 BCR BCS1L BDH1 BDH2 BDP1 BECN1 BEND3
BEND6 BEST1 BEST3 BET1 BET1L BEX1 BFSP1 BHLHA15 BHLHE40 BHMT2 BICD1 BICDL1 BICRA BICRAL BID BIN1 BIN3 BIRC2 BIRC3 BIRC5 BIRC6 BIRC7 BIVM BKGD BLCAP
BLM BLOC1S1 BLOC1S2 BLOC1S3 BLOC1S4 BLOC1S6 BLTP2 BLVRA BLZF1 BMERB1 BMF BMI1 BMP1 BMP4 BMPR1A BMPR2 BMS1 BNIP1 BNIP2 BNIP3 BNIP3L BOD1 BOD1L1 BOK BOLA1
BOLA3 BOP1 BORA BORCS5 BORCS8 BPHL BPIFB2 BPNT1 BPNT2 BPTF BRAP BRAT1 BRCA1 BRCA2 BRD1 BRD10 BRD2 BRD3 BRD3OS BRD4 BRD7 BRD8 BRD9 BRF1 BRF2
BRI3 BRI3BP BRICD5 BRIX1 BRK1 BRME1 BRMS1 BROX BRPF3 BRSK1 BRSK2 BRWD1 BRWD3 BSCL2 BSDC1 BSG BSN BST2 BSX BTBD1 BTBD10 BTBD16 BTBD18 BTBD19 BTBD2
BTBD3 BTBD7 BTBD8 BTD BTF3 BTF3L4 BTG1 BTG2 BTG3 BTK BTRC BUB1 BUB1B BUB3 BUD13 BUD23 BUD31 BYSL BZW1 BZW2 C10orf143 C11orf24 C11orf52 C11orf65 C11orf68
C11orf71 C11orf97 C11orf98 C12orf43 C12orf57 C12orf60 C12orf76 C14orf119 C14orf93 C15orf40 C15orf61 C16orf46 C16orf86 C16orf89 C17orf100 C17orf75 C18orf21 C18orf32 C18orf54 C19orf12 C19orf25 C19orf33 C19orf44 C19orf47 C19orf53
C19orf73 C1D C1GALT1C1L C1orf122 C1orf159 C1orf167 C1orf198 C1orf210 C1orf35 C1orf50 C1orf52 C1orf56 C1orf74 C1QBP C1QL1 C1QL4 C1QTNF1 C1QTNF6 C1RL C1S C2 C20orf96 C21orf58 C21orf91 C22orf23
C22orf39 C22orf46P C2CD2 C2CD2L C2CD3 C2CD4A C2CD5 C2orf15 C2orf42 C2orf68 C2orf69 C2orf72 C2orf76 C2orf81 C2orf92 C3 C3orf38 C3orf49 C3orf52 C3orf86P C4BPA C4BPB C4orf33 C4orf46 C5AR1
C5orf15 C5orf22 C5orf24 C5orf34 C5orf47 C5orf63 C6orf120 C6orf136 C6orf47 C6orf52 C6orf62 C6orf89 C7orf25 C7orf57 C8B C8G C8orf33 C8orf44 C8orf48 C8orf76 C8orf82 C9 C9orf40 C9orf43 C9orf72
C9orf78 C9orf85 CA11 CA2 CA5A CA8 CAAP1 CAB39 CAB39L CABIN1 CABLES2 CABP1 CACNA1D CACNA1G CACNA2D4 CACNB1 CACNB4 CACNG2 CACTIN CACUL1 CACYBP CAD CADM1 CADPS CADPS2
CAGE1 CALB1 CALCOCO1 CALCOCO2 CALD1 CALM1 CALM2 CALM3 CALML4 CALR CALR3 CALU CAMK2B CAMK2D CAMK2G CAMKK1 CAMKMT CAMLG CAMSAP1 CAMSAP2 CAMSAP3 CAMTA2 CAND1 CANT1 CANX
CAP1 CAP2 CAPG CAPN1 CAPN10 CAPN12 CAPN14 CAPN5 CAPN7 CAPNS1 CAPRIN1 CAPRIN2 CAPS2 CAPZA1 CAPZB CARD10 CARD19 CARD8 CARD9 CARF CARINH CARM1 CARMIL1 CARMIL2 CARNMT1
CARS1 CARS2 CASC3 CASKIN2 CASP10 CASP2 CASP3 CASP4 CASP6 CASP7 CASP8 CASP9 CAST CASTOR1 CASTOR2 CASTOR3P CASZ1 CAT CATIP CATSPER4 CATSPERD CATSPERG CAV1 CAVIN2 CBFA2T2
CBFA2T3 CBFB CBL CBLB CBLC CBLL1 CBLN3 CBR1 CBX1 CBX2 CBX3 CBX4 CBX5 CBX7 CBX8 CBY1 CC2D1A CC2D1B CC2D2B CCAR1 CCAR2 CCDC102B CCDC106 CCDC107 CCDC110
CCDC112 CCDC117 CCDC12 CCDC121 CCDC122 CCDC124 CCDC125 CCDC126 CCDC127 CCDC137 CCDC14 CCDC142 CCDC144A CCDC144NL CCDC146 CCDC148 CCDC15 CCDC150 CCDC154 CCDC157 CCDC159 CCDC170 CCDC171 CCDC174 CCDC177
CCDC18 CCDC183 CCDC186 CCDC191 CCDC192 CCDC194 CCDC196 CCDC198 CCDC22 CCDC24 CCDC25 CCDC28A CCDC28A-AS1 CCDC28B CCDC30 CCDC32 CCDC34 CCDC38 CCDC39 CCDC40 CCDC42 CCDC43 CCDC47 CCDC51 CCDC57
CCDC59 CCDC6 CCDC61 CCDC66 CCDC69 CCDC7 CCDC71 CCDC74B CCDC77 CCDC82 CCDC83 CCDC85A CCDC86 CCDC87 CCDC88A CCDC88B CCDC88C CCDC9 CCDC90B CCDC92 CCDC97 CCDC9B CCER1 CCHCR1 CCL15
CCL15-CCL14 CCL20 CCL26 CCL27 CCM2 CCN1 CCN2 CCNA2 CCNB1 CCNB2 CCNC CCND1 CCND3 CCNDBP1 CCNE2 CCNF CCNG1 CCNG2 CCNH CCNJL CCNK CCNL1 CCNL2 CCNT1 CCNT2
CCNY CCNYL1 CCP110 CCPG1 CCR1 CCR10 CCR7 CCS CCSAP CCT2 CCT3 CCT4 CCT5 CCT6A CCT6B CCT7 CCT8 CCZ1 CCZ1B CD163L1 CD164 CD19 CD22 CD24 CD247
CD274 CD276 CD2BP2 CD300LG CD320 CD36 CD37 CD3D CD40 CD46 CD55 CD59 CD6 CD63 CD68 CD72 CD74 CD80 CD8A CDADC1 CDAN1 CDC14A CDC14B CDC16 CDC20
CDC20B CDC23 CDC25A CDC25B CDC25C CDC26 CDC34 CDC37 CDC37L1 CDC40 CDC42 CDC42BPG CDC42EP1 CDC42EP2 CDC42EP4 CDC42SE1 CDC42SE2 CDC45 CDC50A CDC5L CDC6 CDC73 CDCA2 CDCA3 CDCA4
CDCA5 CDCA7 CDCA8 CDCP2 CDH1 CDH15 CDH2 CDH22 CDH23 CDH24 CDHR2 CDHR3 CDIN1 CDIP1 CDIPT CDK1 CDK11A CDK11B CDK12 CDK13 CDK18 CDK19 CDK2 CDK2AP1 CDK2AP2
CDK3 CDK4 CDK5 CDK5RAP1 CDK5RAP2 CDK5RAP3 CDK6 CDK7 CDK8 CDK9 CDKAL1 CDKL1 CDKL3 CDKL4 CDKL5 CDKN1A CDKN1B CDKN2AIP CDKN2B CDKN2C CDKN2D CDKN3 CDPF1 CDR2 CDS2
CDT1 CDV3 CDYL CEACAM1 CEBPA CEBPB CEBPD CEBPG CEBPZ CELF1 CELSR1 CELSR3 CEMIP CEMIP2 CEMP1 CENATAC CENPA CENPB CENPBD1P CENPC CENPE CENPF CENPH CENPI CENPK
CENPL CENPM CENPO CENPP CENPQ CENPS CENPS-CORT CENPT CENPU CENPW CENPX CEP104 CEP112 CEP120 CEP126 CEP128 CEP131 CEP135 CEP152 CEP162 CEP164 CEP170 CEP170B CEP19 CEP192
CEP20 CEP250 CEP290 CEP295 CEP350 CEP41 CEP43 CEP44 CEP55 CEP57 CEP57L1 CEP68 CEP70 CEP72 CEP76 CEP78 CEP83 CEP85 CEP89 CEP95 CEP97 CEPT1 CERK CERS2 CERS4
CERS5 CERS6 CERT1 CES2 CES3 CES4A CES5A CETN2 CFAP119 CFAP126 CFAP144 CFAP157 CFAP184 CFAP20 CFAP206 CFAP210 CFAP221 CFAP263 CFAP276 CFAP298 CFAP298-TCP10L CFAP299 CFAP36 CFAP410 CFAP418
CFAP43 CFAP46 CFAP52 CFAP53 CFAP54 CFAP57 CFAP58 CFAP61 CFAP65 CFAP68 CFAP69 CFAP74 CFAP90 CFAP92 CFAP96 CFAP97 CFAP99 CFB CFDP1 CFI CFL1 CFL2 CFLAR CGB1 CGB2
CGGBP1 CGN CGRRF1 CHAF1A CHAF1B CHCHD1 CHCHD10 CHCHD2 CHCHD3 CHCHD4 CHCHD5 CHCHD6 CHCHD7 CHCT1 CHD1 CHD1L CHD2 CHD3 CHD4 CHD6 CHD7 CHD8 CHD9 CHDH CHEK1
CHEK2 CHERP CHFR CHIC2 CHID1 CHKB CHKB-CPT1B CHLSN CHM CHMP1A CHMP1B CHMP2A CHMP2B CHMP3 CHMP4A CHMP4B CHMP4C CHMP5 CHMP6 CHMP7 CHN1 CHN2 CHORDC1 CHP1 CHPF
CHPF2 CHPT1 CHRAC1 CHRD CHRNA2 CHRNA4 CHRNB1 CHRNE CHST12 CHST15 CHST6 CHST8 CHSY1 CHTF18 CHTF8 CHTOP CHUK CHURC1 CHURC1-FNTB CIAO1 CIAO2A CIAO2B CIAO3 CIAPIN1 CIB2
CIB4 CIBAR2 CIC CIDEC CILK1 CIMAP3 CIMIP2C CIMIP5 CIMIP6 CINP CIP2A CIPC CIRBP CIRSR CISD1 CISD2 CISD3 CISH CIT CITED1 CITED2 CITED4 CIZ1 CKAP2 CKAP2L
CKAP4 CKAP5 CKB CKLF CKLF-CMTM1 CKS1B CKS2 CLASP1 CLASP2 CLASRP CLBA1 CLCC1 CLCF1 CLCN2 CLCN3 CLCN5 CLCN6 CLCN7 CLDN12 CLDN14 CLDN15 CLDN19 CLDN23 CLDN6 CLDN7
CLEC16A CLEC2D CLGN CLHC1 CLIC1 CLIC3 CLIC4 CLINT1 CLIP1 CLIP2 CLK1 CLK2 CLK3 CLK4 CLN3 CLN5 CLN6 CLN8 CLNS1A CLOCK CLP1 CLPB CLPP CLPTM1 CLPTM1L
CLPX CLSPN CLSTN1 CLSTN3 CLU CLUH CLUL1 CMBL CMC2 CMIP CMSS1 CMTM3 CMTM4 CMTM6 CMTR1 CMTR2 CNBP CNDP2 CNEP1R1 CNGA4 CNGB1 CNIH1 CNIH2 CNIH3 CNIH4
CNKSR3 CNN2 CNN3 CNNM2 CNNM3 CNNM4 CNOT1 CNOT10 CNOT11 CNOT12 CNOT2 CNOT3 CNOT4 CNOT6 CNOT6L CNOT7 CNOT8 CNOT9 CNPPD1 CNPY2 CNPY4 CNST CNTD1 CNTN2 CNTNAP1
CNTNAP2 CNTNAP5 CNTRL CNTROB COA1 COA3 COA4 COA5 COA6 COA7 COA8 COASY COBL COBLL1 COG1 COG2 COG3 COG4 COG5 COG6 COG7 COG8 COIL COL16A1 COL18A1
COL27A1 COL4A6 COL7A1 COL9A2 COLEC11 COLGALT1 COMMD1 COMMD10 COMMD2 COMMD3 COMMD3-BMI1 COMMD4 COMMD5 COMMD6 COMMD7 COMMD8 COMMD9 COMT COMTD1 COP1 COPA COPB1 COPB2 COPE COPG1
COPG2 COPRS COPS2 COPS4 COPS5 COPS6 COPS7A COPS7B COPS8 COPS9 COPZ1 COPZ2 COQ10A COQ10B COQ2 COQ4 COQ5 COQ6 COQ7 COQ8A COQ8B COQ9 CORO1A CORO1B CORO1C
CORO2A CORO6 CORO7 CORO7-PAM16 COX10 COX11 COX14 COX15 COX16 COX17 COX19 COX20 COX4I1 COX5A COX5B COX6A1 COX6B1 COX6C COX7A2L COXFA4L2 COXFA4L3 CP CPAMD8 CPAP CPB2
CPD CPE CPEB2 CPEB3 CPEB4 CPED1 CPLANE1 CPLANE2 CPLX1 CPLX2 CPLX3 CPN2 CPNE1 CPNE2 CPNE3 CPNE8 CPOX CPQ CPS1 CPSF1 CPSF2 CPSF3 CPSF4 CPSF4L CPSF6
CPSF7 CPT1B CPT2 CPTP CPVL CR2 CRACD CRACR2B CRADD CRAMP1 CRAT CRB2 CRBN CRCP CREB1 CREB3 CREB3L1 CREB3L2 CREB3L3 CREB3L4 CREB5 CREBBP CREBL2 CREBRF CREBZF
CRELD1 CRELD2 CREM CRHR1 CRIP1 CRIPAK CRIPT CRIPTO CRK CRKL CRLF3 CRLS1 CRNKL1 CROT CRTC1 CRTC2 CRY1 CRY2 CRYBG1 CRYGC CRYGS CRYL1 CRYM CRYZ CRYZL1
CS CSAD CSF3 CSGALNACT1 CSK CSKMT CSNK1D CSNK1E CSNK1G1 CSNK1G2 CSNK1G3 CSNK2A1 CSNK2A2 CSNK2B CSPP1 CSRNP1 CSRNP2 CSRP1 CST9 CSTB CSTF1 CSTF2 CSTF2T CSTF3 CSTPP1
CT45A10 CT62 CTBS CTCF CTDNEP1 CTDP1 CTDSP1 CTDSP2 CTDSPL CTH CTHRC1 CTIF CTNNA1 CTNNB1 CTNNBIP1 CTNNBL1 CTNND1 CTNS CTPS1 CTR9 CTSA CTSB CTSC CTSD CTSH
CTSV CTTN CTU1 CTU2 CTXN2 CUEDC1 CUEDC2 CUL1 CUL2 CUL3 CUL4A CUL4B CUL5 CUL7 CUL9 CUTC CUX1 CWC15 CWC22 CWC25 CWC27 CWF19L1 CWF19L2 CXorf38 CXorf58
CXXC1 CXXC5 CYB561A3 CYB561D1 CYB561D2 CYB5A CYB5B CYB5D1 CYB5D2 CYB5R1 CYB5R3 CYB5R4 CYBA CYBC1 CYC1 CYCS CYFIP1 CYFIP2 CYGB CYLD CYP17A1 CYP1A1 CYP27A1 CYP2D6 CYP2E1
CYP2J2 CYP2W1 CYP46A1 CYP4F12 CYP4F3 CYP51A1 CYP7A1 CYP8B1 CYREN CYRIB CYSTM1 CYTH1 CYTH2 CZIB DAAM1 DAB1 DAB2 DAB2IP DACT3 DAD1 DAGLA DAGLB DALRD3 DAO DAP3
DAPK1 DAPK2 DAPK3 DARS1 DARS2 DAXX DAZAP1 DAZAP2 DBF4 DBF4B DBI DBN1 DBNL DBP DBR1 DBT DCAF1 DCAF11 DCAF12 DCAF13 DCAF15 DCAF16 DCAF17 DCAF4 DCAF5
DCAF6 DCAF7 DCAF8 DCAKD DCBLD1 DCBLD2 DCDC2 DCHS2 DCK DCLRE1B DCLRE1C DCP1A DCP1B DCP2 DCPH1 DCTD DCTN3 DCTN4 DCTN5 DCTN6 DCTPP1 DCUN1D2 DCUN1D3 DCUN1D4 DCUN1D5
DCXR DDAH1 DDAH2 DDB1 DDB2 DDC DDHD1 DDI2 DDIAS DDIT3 DDIT4 DDN DDO DDOST DDR1 DDT DDX1 DDX10 DDX17 DDX18 DDX19A DDX19B DDX21 DDX23 DDX24
DDX25 DDX27 DDX31 DDX39A DDX39B DDX3Y DDX41 DDX42 DDX46 DDX47 DDX49 DDX5 DDX50 DDX51 DDX52 DDX54 DDX55 DDX56 DEAF1 DECR2 DEDD DEDD2 DEF6 DEF8 DEFB121
DEGS1 DEGS2 DELE1 DEMA1 DENND10 DENND1C DENND2A DENND2B DENND3 DENND4A DENND4B DENND4C DENND5A DENR DEPDC1 DEPDC1B DEPDC4 DEPDC5 DEPDC7 DEPP1 DEPTOR DERA DERL2 DERPC DESI1
DESI2 DET1 DEXI DFFA DFFB DGAT1 DGAT2 DGCR2 DGCR6L DGCR8 DGKA DGKD DGKE DGKG DGKK DGKQ DGKZ DGLUCY DGUOK DHCR24 DHCR7 DHDDS DHDH DHFR DHFR2
DHODH DHPS DHRS1 DHRS11 DHRS12 DHRS13 DHRS2 DHRS3 DHRS4 DHRS4L2 DHRS7B DHTKD1 DHX15 DHX16 DHX29 DHX30 DHX32 DHX33 DHX34 DHX35 DHX36 DHX37 DHX40 DHX57 DHX58
DHX8 DHX9 DIABLO DIAPH1 DIAPH2 DIAPH3 DICER1 DIDO1 DIMT1 DIO1 DIP2A DIP2B DIP2C-AS1 DIS3 DIS3L2 DISC1 DISP1 DISP2 DISP3 DIXDC1 DKFZp434P228 DKK1 DKKL1 DLAT DLC1
DLD DLG1 DLG2 DLG3 DLG4 DLG5 DLGAP4 DLGAP5 DLK1 DLL1 DLL3 DLL4 DLST DLX1 DLX2 DLX6 DMAC2 DMAC2L DMAP1 DMD DMGDH DMKN DMTF1 DMTN DMWD
DMXL1 DNA2 DNAAF1 DNAAF10 DNAAF11 DNAAF19 DNAAF2 DNAAF3 DNAAF4 DNAAF5 DNAAF6 DNAAF8 DNAAF9 DNAH10 DNAH11 DNAH12 DNAH14 DNAH2 DNAH6 DNAH7 DNAH9 DNAI1 DNAI4 DNAI7 DNAJA1
DNAJA2 DNAJA3 DNAJB1 DNAJB11 DNAJB12 DNAJB13 DNAJB2 DNAJB4 DNAJB5 DNAJB6 DNAJB9 DNAJC1 DNAJC11 DNAJC12 DNAJC14 DNAJC16 DNAJC18 DNAJC19 DNAJC2 DNAJC21 DNAJC24 DNAJC25 DNAJC25-GNG10 DNAJC27 DNAJC28
DNAJC3 DNAJC30 DNAJC4 DNAJC5 DNAJC6 DNAJC7 DNAJC8 DNAL1 DNAL4 DNALI1 DNASE1 DNASE1L1 DNASE2 DNER DNLZ DNM1 DNM1L DNM2 DNMT1 DNMT3A DNPEP DNPH1 DNTTIP1 DNTTIP2 DOC2A
DOCK4 DOCK6 DOCK7 DOHH DOK4 DOK6 DOLK DOLPP1 DONSON DOP1A DOP1B DOT1L DPAGT1 DPCD DPF1 DPF2 DPF3 DPH1 DPH2 DPH3 DPH5 DPH6 DPH7 DPM2 DPP3
DPP4 DPP8 DPP9 DPY19L1 DPY19L3 DPY19L4 DPY30 DPYD DPYSL2 DQX1 DR1 DRAM1 DRAM2 DRAP1 DRC10 DRC12 DRC2 DRC3 DRC4 DRC7 DRC8 DRC9 DRD3 DRG1 DRG2
DROSHA DSC2 DSCAML1 DSCC1 DSE DSG2 DSN1 DSP DST DSTN DSTYK DTD1 DTL DTNA DTNB DTNBP1 DTWD1 DTWD2 DTX2 DTX4 DTYMK DUS1L DUS2 DUS3L DUS4L
DUSP1 DUSP10 DUSP11 DUSP12 DUSP13B DUSP14 DUSP16 DUSP18 DUSP19 DUSP28 DUSP4 DUSP5 DUSP6 DUSP7 DUSP9 DUT DVL1 DVL2 DXO DYM DYNC1I2 DYNC1LI1 DYNC2H1 DYNC2I1 DYNC2I2
DYNC2LI1 DYNLL1 DYNLRB2 DYNLT1 DYNLT2 DYNLT2B DYNLT3 DYRK1A DYRK2 DYRK3 DYRK4 DZANK1 DZIP1 DZIP3 E2F1 E2F2 E2F3 E2F4 E2F5 E2F6 E2F7 E2F8 E4F1 EAF1 EAF2
EAPP EARS2 EBAG9 EBNA1BP2 EBPL ECD ECE1 ECE2 ECH1 ECHDC1 ECHDC2 ECI1 ECI2 ECPAS ECSIT ECT2 EDA EDA2R EDAR EDC3 EDC4 EDEM1 EDEM2 EDEM3 EDF1
EDN1 EDRF1 EEA1 EED EEF1A1 EEF1AKMT2 EEF1AKMT3 EEF1AKMT4 EEF1AKMT4-ECE2 EEF1B2 EEF1D EEF1E1 EEF1E1-BLOC1S5 EEF1G EEF2 EEF2K EEF2KMT EEFSEC EEIG1 EEIG2 EEPD1 EFCAB10 EFCAB11 EFCAB12 EFCAB13
EFCAB14 EFCAB7 EFEMP2 EFHB EFHC1 EFHD2 EFL1 EFNA1 EFNA3 EFNA4 EFNB1 EFNB2 EFR3A EFR3B EFTUD2 EGLN2 EGLN3 EGR2 EGR3 EGR4 EHBP1 EHBP1L1 EHD1 EHD3 EHD4
EHHADH EHMT1 EI24 EID2B EIF1 EIF1AD EIF1AX EIF1AY EIF1B EIF2AK1 EIF2AK3 EIF2AK4 EIF2B1 EIF2B2 EIF2B3 EIF2B4 EIF2B5 EIF2D EIF2S1 EIF2S3 EIF3A EIF3B EIF3D EIF3E EIF3F
EIF3G EIF3H EIF3I EIF3J EIF3K EIF3L EIF3M EIF4A1 EIF4A2 EIF4A3 EIF4B EIF4E EIF4E2 EIF4E3 EIF4EBP2 EIF4EBP3 EIF4ENIF1 EIF4G1 EIF4G2 EIF4G3 EIF4H EIF5 EIF5A EIF5A2 EIF5B
EIF6 EIPR1 ELAC1 ELAC2 ELAPOR1 ELAVL1 ELF1 ELF2 ELF3 ELK1 ELK3 ELK4 ELL ELL3 ELMO2 ELMOD2 ELMOD3 ELN ELOA ELOC ELOF1 ELOVL1 ELOVL3 ELOVL5 ELOVL6
ELOVL7 ELP1 ELP3 ELP5 ELP6 EMC1 EMC2 EMC3 EMC4 EMC6 EMC7 EMC8 EMC9 EME1 EME2 EMG1 EMID1 EMILIN2 EML1 EML2 EML6 EMSY EMX1 ENC1 ENDOG
ENDOV ENGASE ENKD1 ENKUR ENO1 ENO3 ENO4 ENOPH1 ENOSF1 ENOX2 ENPP1 ENPP3 ENTPD4 ENTPD5 ENTPD6 ENTPD7 ENTPD8 ENTR1 ENTREP3 ENY2 EOLA1 EOLA2 EP300 EP400 EP400P1
EPB41 EPB41L2 EPB41L4B EPC1 EPC2 EPCAM EPG5 EPHA1 EPHA2 EPHA3 EPHB4 EPHX1 EPHX2 EPM2A EPN1 EPO EPOR EPRS1 EPS15 EPS15L1 EPS8 EPS8L2 EPS8L3 ERAL1 ERAP1
ERAP2 ERBB2 ERBB3 ERBIN ERCC1 ERCC3 ERCC4 ERCC5 ERCC6 ERCC6L ERCC6L2 ERCC8 ERF ERFE ERG28 ERGIC1 ERGIC2 ERGIC3 ERH ERI1 ERI2 ERI3 ERICH1 ERICH6 ERLEC1
ERLIN1 ERLIN2 ERLN ERMAP ERMARD ERMP1 ERN1 ERP44 ERRFI1 ERV3-1 ERVK3-1 ESAM ESCO1 ESCO2 ESD ESF1 ESPL1 ESPN ESPNL ESR2 ESRP2 ESRRA ESS2 ESYT1 ESYT2
ESYT3 ETF1 ETFA ETFB ETFBKMT ETFDH ETFRF1 ETHE1 ETNK1 ETNK2 ETS2 ETV2 ETV3 ETV4 ETV5 EVA1A EVA1B EVI5 EVI5L EVL EVPL EWSR1 EXD1 EXD2 EXD3
EXO1 EXO5 EXOC1 EXOC2 EXOC3 EXOC3L1 EXOC3L4 EXOC5 EXOC6B EXOC7 EXOG EXOSC1 EXOSC10 EXOSC2 EXOSC3 EXOSC5 EXOSC6 EXOSC7 EXOSC8 EXOSC9 EXT1 EXT2 EXTL2 EXTL3 EYA3
EZH1 EZR F10 F11 F11R F12 F13B F2 F5 F7 F8 FA2H FAABTP FAAH FAAH2 FAAP100 FAAP20 FAAP24 FABP1 FABP3 FABP5 FADS1 FADS2 FADS3 FAF1
FAF2 FAH FAHD1 FAHD2A FAIM FAM107B FAM110A FAM111A FAM114A2 FAM117A FAM117B FAM120A FAM120AOS FAM120B FAM131A FAM133B FAM135A FAM135B FAM13A FAM149B1 FAM156A FAM161A FAM161B FAM162A FAM167A
FAM168A FAM169A FAM171A2 FAM174A FAM174C FAM177A1 FAM182B FAM184A FAM185A FAM186A FAM187A FAM193B FAM204A FAM20A FAM20B FAM20C FAM216A FAM219A FAM219B FAM220A FAM222A FAM222B FAM227A FAM227B FAM228B
FAM229B FAM234A FAM234B FAM237A FAM241A FAM24B FAM32A FAM3A FAM3C FAM43A FAM47E FAM53B FAM53C FAM76A FAM76B FAM81A FAM86B1 FAM86B2 FAM89B FAM8A1 FAM91A1 FAN1 FANCA FANCB FANCC
FANCD2 FANCG FANCI FANCM FANK1 FARP1 FARP2 FARS2 FARSA FARSB FASN FASTK FASTKD1 FASTKD2 FASTKD3 FASTKD4 FAT1 FAU FBF1 FBH1 FBL FBLIM1 FBLL1 FBLN1 FBLN7
FBN3 FBXL12 FBXL13 FBXL14 FBXL15 FBXL17 FBXL18 FBXL19 FBXL2 FBXL20 FBXL5 FBXL6 FBXL8 FBXL9P FBXO10 FBXO11 FBXO15 FBXO17 FBXO2 FBXO21 FBXO22 FBXO24 FBXO25 FBXO28 FBXO3
FBXO30 FBXO31 FBXO32 FBXO33 FBXO34 FBXO36 FBXO38 FBXO4 FBXO43 FBXO44 FBXO45 FBXO46 FBXO48 FBXO5 FBXO6 FBXO8 FBXW11 FBXW2 FBXW5 FBXW7 FBXW8 FBXW9 FCF1 FCGRT FCHO1
FCHO2 FCHSD1 FCHSD2 FCSK FDFT1 FDPS FDX1 FDX2 FDXACB1 FDXR FEM1B FEM1C FEN1 FERMT1 FERMT2 FERMT3 FERRY3 FES FGA FGD3 FGD4 FGD6 FGF1 FGF18 FGF20
FGF22 FGF8 FGFR1 FGFR4 FGFRL1 FGG FGGY FH FHAD1 FHIP1A FHIP1B FHIT FHL3 FHOD1 FIBP FICD FIG4 FIGN FIGNL1 FILIP1L FIP1L1 FIRRM FIS1 FITM1 FITM2
FIZ1 FJX1 FKBP10 FKBP14 FKBP15 FKBP1A FKBP1B FKBP2 FKBP3 FKBP4 FKBP7 FKBP9 FKBPL FKSG59 FKTN FLAD1 FLCN FLII FLNA FLNB FLOT1 FLRT3 FLT3LG FLVCR1 FLVCR2
FLYWCH1 FLYWCH2 FMNL1 FMNL2 FMNL3 FMO5 FMR1 FN1 FN3KRP FNBP1 FNBP4 FNDC3A FNDC3B FNIP2 FNTA FNTB FOSB FOSL1 FOSL2 FOXA1 FOXA2 FOXA3 FOXC1 FOXD1 FOXJ1
FOXJ2 FOXJ3 FOXK1 FOXK2 FOXL1 FOXM1 FOXN2 FOXN3 FOXO3 FOXO6 FOXP1 FOXP4 FOXRED1 FOXRED2 FPGS FPGT FPR1 FRA10AC1 FRAS1 FRAT1 FRAT2 FRG1 FRK FRMD1 FRMD3
FRMD4B FRMD6 FRMD8 FRRS1 FRS2 FRS3 FRZB FSAF1 FSCN1 FSD1 FSD1L FSIP2 FST FSTL3 FTCD FTH1 FTL FTO FTSJ1 FTSJ3 FUBP1 FUCA1 FUCA2 FUNDC2 FUOM
FUS FUT5 FUT6 FUT8 FUZ FXN FXR2 FXYD2 FXYD5 FYN FYRD1 FYTTD1 FZD1 FZD2 FZD4 FZD5 FZD9 FZR1 G2E3 G3BP1 G3BP2 G6PC1 G6PC3 G6PD GAB1
GABARAP GABARAPL1 GABARAPL2 GABBR2 GABPA GABPB1 GABRE GAD1 GADD45A GADD45B GADD45G GADD45GIP1 GAK GAL3ST1 GALE GALK2 GALM GALNS GALNT12 GALNT2 GALNT4 GALT GAMT GAN GANAB
GAPDH GAR1 GAREM1 GAREM2 GARNL3 GARRE1 GARS1 GART GAS2 GAS2L1 GAS2L3 GATA4 GATAD1 GATAD2A GATAD2B GATB GATC GATD1 GATD3 GATD3B GATM GBA1 GBA2 GBF1 GBX1
GBX2 GCA GCAT GCC1 GCC2 GCDH GCFC2 GCH1 GCHFR GCLC GCLM GCN1 GCNT1 GCNT2 GCNT3 GCSH GDAP2 GDE1 GDF11 GDF15 GDF5 GDF9 GDI1 GDI2 GDPD3
GDPD5 GDPGP1 GEMIN4 GEMIN5 GEMIN6 GEMIN7 GEMIN8 GEN1 GET1 GET3 GET4 GFAP GFER GFI1 GFI1B GFM1 GFM2 GFOD1 GFOD2 GFUS GGA1 GGA2 GGA3 GGACT GGCT
GGH GGNBP2 GGPS1 GGT1 GGT5 GGT7 GHITM GHR GHRHR GID8 GIN1 GINM1 GINS1 GINS2 GINS3 GINS4 GIPC1 GIPC2 GIT1 GIT2 GJB1 GJC2 GJC3 GK GK5
GKAP1 GLA GLB1L GLCCI1 GLCE GLDC GLE1 GLG1 GLI1 GLI4 GLIPR1L1 GLIS2 GLMN GLMP GLO1 GLOD4 GLOD5 GLRA1 GLRA2 GLRX GLRX3 GLRX5 GLS GLS2 GLT8D2
GLTPD2 GLUD1 GLUL GLYCTK GLYR1 GM2A GMCL1 GMDS GMEB2 GMFB GMFG GMNC GMNN GMPPA GMPPB GMPR2 GMPS GNA12 GNAI2 GNAI3 GNAL GNAQ GNAS GNAZ GNB1
GNB1L GNB2 GNB5 GNE GNG4 GNG5 GNG7 GNL2 GNL3 GNL3L GNMT GNPAT GNPDA1 GNPDA2 GNPNAT1 GNPTAB GNPTG GNS GOLGA1 GOLGA2 GOLGA3 GOLGA4 GOLGA5 GOLGA7 GOLGA7B
GOLGA8A GOLGA8B GOLGB1 GOLIM4 GOLM2 GOLPH3 GOLT1A GOLT1B GON4L GON7 GOPC GORAB GORASP1 GORASP2 GOSR1 GOSR2 GOT1 GOT2 GPAA1 GPALPP1 GPAM GPANK1 GPAT4 GPATCH11 GPATCH2
